cellular response to brain-derived neurotrophic factor stimulus (GO:1990416)
Rattus norvegicus, miEAA, GO Annotations indirect mature

microRNAs (6):
- rno-miR-146a-5p
- rno-miR-30a-5p
- rno-miR-9a-5p
- rno-miR-29a-3p
- rno-miR-139-5p
- rno-miR-181a-5p
